Organism: Homo sapiens
Source: HGNC gene groups

Members (11):
SAR1A SAR1B SEC13 SEC23A SEC23B SEC24A SEC24B SEC24C SEC24D SEC31A SEC31B

Gene group: Coat protein complex II
Identifier: HGNC group 1960
Parent terms: subgroup of Protein coat complexes
